Organism: Danio rerio
Source: FishEnrichr library GO Biological Process 2018
Set type: genes annotated to a Gene Ontology biological process

Genes (33):
- gdnfa (glial cell derived neurotrophic factor a)
- kcnj15 (potassium inwardly rectifying channel subfamily J member 15)
- kcnj13 (potassium inwardly rectifying channel subfamily J member 13)
- wwp2 (WW domain containing E3 ubiquitin protein ligase 2)
- drd4a (dopamine receptor D4a)
- kcnj12a (potassium inwardly rectifying channel subfamily J member 12a)
- kcnj2a (potassium inwardly rectifying channel subfamily J member 2a)
- kcnj16a (potassium inwardly rectifying channel subfamily J member 16a)
- kcnj2b (potassium inwardly rectifying channel subfamily J member 2b)
- kcnj21 (potassium inwardly rectifying channel subfamily J member 21)
- kcnj12b (potassium inwardly rectifying channel subfamily J member 12b)
- kcnj19a (potassium inwardly rectifying channel subfamily J member 19a)
- drd3 (dopamine receptor D3)
- drd4-rs (dopamine receptor D4 related sequence)
- kcnj14 (potassium inwardly rectifying channel subfamily J member 14)
- snx16 (sorting nexin 16)
- kcnj3a (potassium inwardly rectifying channel subfamily J member 3a)
- ednraa (endothelin receptor type Aa)
- si:ch211-113j13
- kcnj9 (potassium inwardly rectifying channel subfamily J member 9)
- kcnj11l (potassium inwardly rectifying channel subfamily J member 11, like)
- kcnj3b (potassium inwardly rectifying channel subfamily J member 3b)
- kcnj5 (potassium inwardly rectifying channel subfamily J member 5)
- kcnj11 (potassium inwardly rectifying channel subfamily J member 11)
- kcnj1a
- pxk (PX domain containing serine/threonine kinase)
- LOC103909814
- kcnj1b (potassium inwardly rectifying channel subfamily J member 1b)
- kcnj10a (potassium inwardly rectifying channel subfamily J member 10a)
- kcnj6 (potassium inwardly rectifying channel subfamily J member 6)
- stc1l (stanniocalcin 1, like)
- kcnj8 (potassium inwardly rectifying channel subfamily J member 8)
- kcnj19b (potassium inwardly rectifying channel subfamily J member 19b)

Gene list: regulation of ion transport (GO:0043269)
